GO term: melatonin receptor activity
Species: Xenopus laevis
Database: Gene Ontology annotations
Description: Combining with melatonin, N-acetyl-5-methoxytryptamine, to initiate a change in cell activity. Melatonin is a neuroendocrine substance that stimulates the aggregation of melanosomes in melanophores, thus lightening the skin.
Identifier: GO:0008502
Parent terms: is a G protein-coupled receptor activity
Aspect: molecular function
Evidence codes: IEA electronic annotation

Genes annotated directly: enables, IEA (5):
- gpr50.S (G protein-coupled receptor 50 S homeolog)
- gpr50.L (G protein-coupled receptor 50 L homeolog)
- mtnr1a.S (melatonin receptor 1A S homeolog)
- mtnr1al.L (melatonin receptor type 1A likeL homeolog)
- mtnr1b.S (melatonin receptor 1B S homeolog)
